Organism: Homo sapiens
Source: Harmonizome dataset PFOCR Pathway Figure Associations 2024
Set type: pathway
Association: protein-pathway associations extracted from figures in published literature
Measurement: association by literature curation

Genes (7):
- JUND (JunD proto-oncogene, AP-1 transcription factor subunit)
- DNAJB14 (DnaJ heat shock protein family (Hsp40) member B14)
- MAFG (MAF bZIP transcription factor G)
- RELA (RELA proto-oncogene, NF-kB subunit)
- MAFF (MAF bZIP transcription factor F)
- FOS (Fos proto-oncogene, AP-1 transcription factor subunit)
- TP53 (tumor protein p53)

Gene list: PMC3128624__F6
NRF2 Activation Restores Disease Related Metabolic Deficiencies in Olfactory Neurosphere-Derived Cells from Patients with Sporadic Parkinson's Disease (Pathway Figure Optical Character Recognition, )
Study: PMC3128624
Link: https://pfocr.wikipathways.org/figures/PMC3128624__F6.html
